constitutive egg laying
Caenorhabditis elegans, WormBase phenotype annotations

Eggs are laid under conditions where egg laying is normally inhibited.

Identifier: WBPhenotype:0000004
Parent terms: is a hyperactive egg laying

Genes whose perturbation gives this phenotype (20):
- C25D7.19: (allele) WB:WBVar00143591
- unc-76 (MitMem_reg domain-containing protein;UNC-76): (allele) WB:WBVar00143591
- B0019.5: (allele) WBPaper00050796
- egl-19 (Voltage-dependent L-type calcium channel subunit alpha): (allele) WBPaper00031871
- eat-16 (RGS domain-containing protein;Regulator of G-protein signaling 7): (allele) WBPaper00050796
- goa-1 (Guanine nucleotide-binding protein G(o) subunit alpha): (allele) WBPaper00032082; (allele) WBPaper00050796; (allele) WB:WBVar00239182; 1 more
- ocrl-1 (Rho-GAP domain-containing protein): (allele) WBPaper00050796
- C01G10.20: (allele) WB:WBVar00143591
- lev-1 (Acetylcholine receptor subunit beta-type lev-1): (allele) WB:WBVar00275216
- unc-17 (Vesicular acetylcholine transporter unc-17): (allele) WB:WBVar00142970; (allele) WB:WBVar00143559
- egl-30 (Guanine nucleotide-binding protein subunit alpha): (allele) WBPaper00037088; (allele) WBPaper00050796
- dgk-1 (Diacylglycerol kinase): (allele) WBPaper00032082
- fahd-1 (Oxaloacetate tautomerase fahd-1, mitochondrial): (allele) WBPaper00048422
- daf-7 (Dauer larva development regulatory growth factor daf-7): (allele) WB:WBVar00143951
- unc-77 (Sodium leak channel NALCN): (allele) WBPaper00031592
- unc-42 (Homeobox protein unc-42): (allele) WB:WBVar00143077
- unc-5 (Netrin receptor unc-5): (allele) WB:WBVar00142936
- unc-32 (V-type proton ATPase 116 kDa subunit a 1): (allele) WB:WBVar00143023
- unc-43 (Calcium/calmodulin-dependent protein kinase II association-domain domain-containing protein;Calcium/calmodulin-dependent protein kinase type II): (allele) WB:WBVar00143074; (allele) WB:WBVar00143187
- amx-2 (monoamine oxidase): (allele) WBPaper00050796
